ARID DNA-binding domain
Homo sapiens, Harmonizome dataset InterPro Predicted Protein Domain Annotations

Link: https://www.ebi.ac.uk/interpro/entry/IPR001606
Set type: protein domain
Association: protein-protein domain associations by sequence similarity to domain signatures
Measurement: association by computational motif search

Genes (15):
- ARID1A (AT-rich interaction domain 1A)
- ARID1B (AT-rich interaction domain 1B)
- ARID2 (AT-rich interaction domain 2)
- ARID3A (AT-rich interaction domain 3A)
- ARID3B (AT-rich interaction domain 3B)
- ARID3C (AT-rich interaction domain 3C)
- ARID4A (AT-rich interaction domain 4A)
- ARID4B (AT-rich interaction domain 4B)
- ARID5A (AT-rich interaction domain 5A)
- ARID5B (AT-rich interaction domain 5B)
- JARID2 (jumonji and AT-rich interaction domain containing 2)
- KDM5A (lysine demethylase 5A)
- KDM5B (lysine demethylase 5B)
- KDM5C (lysine demethylase 5C)
- KDM5D (lysine demethylase 5D)
